Organism: Rattus norvegicus
Source: Alliance of Genome Resources disease annotations
Evidence codes: IEA electronic annotation

Associated genes (1):
- Trrap (transformation/transcription domain-associated protein): implicated via orthology, IEA based on TRRAP (Hsa)

Disease: autosomal dominant nonsyndromic deafness 75
An autosomal dominant nonsyndromic deafness that has material basis in heterozygous mutation in the TRRAP gene on chromosome 7q22.1.
Identifier: DOID:0112166
Synonyms: autosomal dominant deafness 75; DFNA75; HEARING LOSS, AUTOSOMAL DOMINANT 75
Parent terms: is a autosomal dominant nonsyndromic deafness
